# Kit signaling pathway

Organism: Xenopus laevis
Source: Gene Ontology annotations
Aspect: biological process
Evidence codes: IEA electronic annotation

The series of molecular signals initiated by the binding of stem cell factor to the tyrosine kinase receptor KIT on the surface of a target cell, and ending with regulation of a downstream cellular process, e.g. transcription. Stem cell factor (KIT ligand) binding to the receptor Kit mediates receptor dimerization, activation of its intrinsic tyrosine kinase activity and autophosphorylation. The activated receptor then phosphorylates various substrates, thereby activating distinct signaling cascades within the cell that trigger a change in state or activity of the cell.

Genes annotated directly (2):
- kit.S (KIT proto-oncogene receptor tyrosine kinase S homeolog): acts upstream of or within, IEA
- kit.L (KIT proto-oncogene receptor tyrosine kinase L homeolog): acts upstream of or within, IEA

Identifier: GO:0038109
Synonyms: Kit signalling pathway; SCF signaling pathway; stem cell factor receptor signaling pathway; stem cell factor signaling pathway
Parent terms: is a cell surface receptor protein tyrosine kinase signaling pathway; is a cytokine-mediated signaling pathway; part of cellular response to stem cell factor stimulus
